Compounds and their targets, Probes & Drugs
Organism: Homo sapiens

PD135914: MAOB (covalent)
PD139860: MAOB (covalent; biochemical pActivity 4.02; cellular pActivity 4.02); MAOA (covalent; biochemical pActivity 4.92; cellular pActivity 4.92)
PD134746: MAOB (covalent; biochemical pActivity 4.72); MAOA (biochemical pActivity 4.55)
PD134742: MAOB (covalent; biochemical pActivity 5.85); MAOA (biochemical pActivity 4.01)
PD134754: MAOB (covalent; biochemical pActivity 5.85); MAOA (biochemical pActivity 6.31)
PD169027: MAOB (covalent; biochemical pActivity 6.34; cellular pActivity 6.34); HTR6 (cellular pActivity 6.65)
PD134760: MAOB (covalent; biochemical pActivity 6.43)
PD169031: MAOB (covalent; biochemical pActivity 6.49; cellular pActivity 6.49); HTR6 (cellular pActivity 6.71)
PD169026: MAOB (covalent; biochemical pActivity 6.57; cellular pActivity 6.57); HTR6 (cellular pActivity 6.95)
PD134744: MAOB (covalent; biochemical pActivity 6.68); MAOA (biochemical pActivity 4.72)
PD134750: MAOB (covalent; biochemical pActivity 6.75); MAOA (biochemical pActivity 5.41)
PD134748: MAOB (covalent; biochemical pActivity 6.75); MAOA (biochemical pActivity 5.62)
MAO-B-IN-9: MAOB (covalent; biochemical pActivity 6.75; cellular pActivity 6.75)
PD169030: MAOB (covalent; biochemical pActivity 6.79; cellular pActivity 6.79); HTR6 (cellular pActivity 7.29)
PD134740: MAOB (covalent; biochemical pActivity 7.09); MAOA (biochemical pActivity 4.05)
PD134752: MAOB (covalent; biochemical pActivity 7.41); MAOA (biochemical pActivity 5.72)
PD169032: MAOB (covalent; biochemical pActivity 7.52; cellular pActivity 7.52); HTR6 (cellular pActivity 6.85)
PD004362: MAOB (inhibitor)
FARNESOL: MAOB (inhibitor); NR1H4 (agonist)
ISATIN: MAOB (inhibitor; biochemical pActivity 5.41; cellular pActivity 4.91); MAOA (biochemical pActivity 4.94; cellular pActivity 4.5); PARK7 (inhibitor; covalent)
PD005118: MAOB (inhibitor; biochemical pActivity 6.4); MAOA (inhibitor; biochemical pActivity 4.96)
N-Propargyl-1(S)-Aminoindan: MAOB (inhibitor; covalent; biochemical pActivity 4.54); MAOA (covalent; biochemical pActivity 4.75)
MILACEMIDE: MAOB (modulator)
ATIBEPRONE: MAOB (modulator; biochemical pActivity 9.05)
PD005364: MAP (biochemical pActivity 4.39)
PD241809: MAP (biochemical pActivity 4.47)
PD136828: MAP (biochemical pActivity 4.58); METAP1 (covalent; biochemical pActivity 4.63)
PD242058: MAP (biochemical pActivity 4.79)
PD241869: MAP (biochemical pActivity 4.87)
PD241779: MAP (biochemical pActivity 4.92)
PD005491: MAP (biochemical pActivity 5.12)
PD136824: MAP (biochemical pActivity 5.16); METAP1 (covalent; biochemical pActivity 4.32)
PD136818: MAP (biochemical pActivity 5.16); METAP1 (covalent; biochemical pActivity 4.89)
PD004559: MAP (biochemical pActivity 5.18)
PD004558: MAP (biochemical pActivity 5.29)
PD180086: MAP (biochemical pActivity 5.47); METAP2 (cellular pActivity 5.0)
PD124857: MAP (biochemical pActivity 5.76)
PD005361: MAP (biochemical pActivity 5.91)
O-Nitrophenylfuroic acid: MAP (biochemical pActivity 5.97)
PD096031: MAP (biochemical pActivity 6.0)
